Organism: Rattus norvegicus
Source: Rat Genome Database disease ontology annotations
Evidence codes: IDA direct assay; IEP expression pattern; IMP mutant phenotype; ISO sequence orthology

Genes annotated directly (23):
- Irak4 (interleukin-1 receptor-associated kinase 4): disease progression, ISO PMID:27432718
- Ntrk2 (neurotrophic receptor tyrosine kinase 2): IEP PMID:21603940
- Tlr4 (toll-like receptor 4): ISO PMID:12781911
- Camp (cathelicidin antimicrobial peptide): IEP PMID:19879657
- Cysltr1 (cysteinyl leukotriene receptor 1): disease progression, IEP PMID:31933824
- Marco (macrophage receptor with collagenous structure): IEP PMID:21299846
- Tnf (tumor necrosis factor): IEP PMID:25443778 | disease progression, IEP PMID:31933824
- Adam17 (ADAM metallopeptidase domain 17): treatment, IMP PMID:24491581
- Aqp4 (aquaporin 4): ISO PMID:15695511 | treatment, ISO PMID:15695511
- Lgals9 (galectin 9): IEP PMID:17706429
- Tlr9 (toll-like receptor 9): ISO PMID:12781911
- Nod2 (nucleotide-binding oligomerization domain containing 2): ISO PMID:25443778
- Cysltr2 (cysteinyl leukotriene receptor 2): IEP PMID:31933824
- Cxcl1 (C-X-C motif chemokine ligand 1): IEP PMID:21109308
- Serping1 (serpin family G member 1): treatment, ISO PMID:17538891
- Il6 (interleukin 6): IEP PMID:25443778 | treatment, IDA PMID:8943431; IMP PMID:11581077
- Atm (ATM serine/threonine kinase): ameliorates, ISO PMID:15529270
- Mmp9 (matrix metallopeptidase 9): IEP PMID:17371820 | treatment, IMP PMID:24419461
- Rela (RELA proto-oncogene, NF-kB subunit): IEP PMID:25443778
- Lgals3 (galectin 3): IEP PMID:17706429
- Tlr2 (toll-like receptor 2): ISO PMID:12781911
- Mmp2 (matrix metallopeptidase 2): treatment, IMP PMID:24419461
- Ido1 (indoleamine 2,3-dioxygenase 1): treatment, ISO PMID:24844751

Disease: Pneumococcal Meningitis
An acute purulent infection of the meninges and subarachnoid space caused by Streptococcus pneumoniae, most prevalent in children and adults over the age of 60. This illness may be associated with OTITIS MEDIA; MASTOIDITIS; SINUSITIS; RESPIRATORY TRACT INFECTIONS; sickle cell disease (ANEMIA, SICKLE CELL); skull fractures; and other disorders. Clinical manifestations include FEVER; HEADACHE; neck stiffness; and somnolence followed by SEIZURES; focal neurologic deficits (notably DEAFNESS); and COMA. (From Miller et al., Merritt's Textbook of Neurology, 9th ed, p111)
Identifier: DOID:9000113
Synonyms: Experimental Pneumococcal Meningitis; Meningitis, Pneumococcal, Penicillin-Resistant; Pneumococcal Meningitides; recurrent pneumococcal meningitis; Streptococcus pneumoniae Meningitides; streptococcus pneumoniae meningitis
Parent terms: is a Pneumococcal Infections; is a bacterial meningitis
